GO term: skeletal muscle organ development
Species: Macaca mulatta
Database: Gene Ontology annotations
Description: The progression of a skeletal muscle organ over time from its initial formation to its mature state. A skeletal muscle organ includes the skeletal muscle tissue and its associated connective tissue.
Identifier: GO:0060538
Parent terms: is a muscle organ development
Child terms with annotated genes: extraocular skeletal muscle development (1); skeletal muscle tissue development (45); diaphragm development (4)
Aspect: biological process
Evidence codes: IBA biological aspect of ancestor; IEA electronic annotation

Genes annotated directly (3):
- FXR1 (FMR1 autosomal homolog 1): involved in, IEA
- SCN11A (sodium voltage-gated channel alpha subunit 11): involved in, IEA
- DES (desmin): involved in, IBA

Further genes annotated to more specific terms (47):
ACTA1, MYOG, MYL11, SIX1, CFLAR, FOXP2, PPP3CB, KLHL40, MYOZ3, POPDC1, CNTNAP1, ASNSD1, DLL1, NPHS1, KLHL41, TCF21, FOXL2, MYF6, CHRND, STRA6, MYOZ1, CCNT2, DISP1, COL6A1, MYLK2,
PAX7, MYOZ2, MYOD1, MYORG, LMOD3, MSTN, FNDC1, RYR1, DMD, CHRNA1, ACTN1, LOC695267, PLEC, SIX4, VRK3, LEMD2, MYF5, MSC, MEGF10, VPS54, MYH14, RTL1
